Organism: Homo sapiens
Source: ChEA3, ARCHS4 co-expression library
Content: the 300 genes whose expression follows the factor's most closely across public RNA-seq samples

Co-expressed genes (300):
TSPYL1, SEC22B, TMEM33, TLK1, NUDT19, PTEN, TMED4, PPP1CB, TOR1AIP2, RIN2, DNAJC3, PFKFB2, CSNK1A1, FAM76A, PRXL2C, FNIP1, PRELID3B, SYT14, CHP1, SAR1B, TRA2A, MIER1, PALS2, BROX, AEBP2,
EXOSC6, TMEM209, SYNJ2BP, LIN7C, SAR1A, TIAL1, ZDHHC2, CNOT9, ETNK1, CAPZA1, TBC1D24, LCLAT1, IAH1, TRAPPC2, TCF23, U2AF2, ATXN7L3, EIF4E, CACUL1, SRSF6, LSM12, CPNE8, MINK1, GCNT4, RRP15,
UPF1, SENP5, SLC30A8, RAD52, PER2, CARMIL1, PCDHB1, ERO1A, RO60, ZNG1E, PAFAH1B2, TSLIG1, MARCHF6, RAB21, GANAB, EAF1, TMEM41B, INPPL1, INS, BAG6, MOGS, RAB35, PRRC2A, BAG4, ANKRD40,
WDR1, SCGN, MARVELD2, SLX4IP, REEP3, TRAF7, SLC41A2, RBM22P2, SDF4, NACC1, SMG5, NUCB1, PRKCSH, NOP9, APH1A, NELFB, FLII, KDM5C, AKT1, SZRD1, HNRNPUL1, ADCYAP1, MRLN, BLTP2, PPP6R1,
LYRM7, UBE2B, EYA3, PHACTR2, SF1, HNRNPH1, NPFFR1, BLOC1S3, TAOK2, PEMT, ACIN1, UBE2W, PBX2, SRPRB, INTS1, R3HDM2, TRIM28, TNRC6B, SEC61A1, ISY1-RAB43, TMEM259, ZNF557, PDZD7, NAA20, CIC,
MYH9, ANP32E, GNB1, ERO1B, SNRNP70, PPP1R9B, MOGAT3, ARF3, SPATA17, SCG5, ZNF568, SCG3, PNPO, LASP1, FICD, ZBTB8B, GIPR, ZNF280B, TBL1XR1, HDGF, NFE2L1, MGAT4B, ZNF284, RRAGD, TMTC3,
USP5, PAX6, PDS5B, BCL10, GNB2, MIMS1, PHKG1, SUPT6H, DAAM1, GLYR1, HNRNPUL2-BSCL2, SH3BP5L, CARM1, RSRC1, DNAJC16, TMEM68, SLC30A7, ANAPC2, RAB1B, EIF4G1, PTPA, ERF, FAM221A, SART1, CNEP1R1,
CHMP4B, SBF1, PLXNB2, NEUROD1, TFE3, P4HB, CA5A, GRINA, GABPB2, CEP41, UBTF, SHOX, DNM2, SEPTIN9, ZC3H8, HCAR1, MORN3, BSG, ARF6, ARFGAP1, RAB5C, ARHGDIA, PRPF19, TULP4, PNPLA6,
ARHGEF2, TLN1, DAZAP1, CAPN1, STRN4, NEURL4, TPD52L2, PPP2R5C, SREBF2, CAPNS1, CLPTM1, EIF4H, PDE11A, ABL1, YKT6, ZNF891, ZC3H7B, SCAF1, CHPF2, PGGT1B, PCNX3, LHFPL5, SPATA4, ZNF969P, TTC39C,
GCN1, TFAP4, EEF2, OR7D2, CDC42BPB, LRRC59, ANKRD52, CSNK1G2, MDM4, REXO1, MTFMT, STRN3, MAPK1IP1L, FBRS, SSR4, DCAF15, PCBD2, FBXO36, CCAR2, CENPB, DNAJC5, HIRA, ZNF793, CLUH, CPE,
LZTS2, TMEM266, USP19, PFKL, INF2, SRRM2, SF3A1, THUMPD1, PIGP, TMEM105, RGS9, LPIN3, FAM168B, MRPL42, TVP23B, RNFT2, SAMD12, CNR2, PPP1R12C, MKRN9P, LENG8, GOLIM4, PGBD4, ZNF662, RHD,
PKN1, TKT, CTDNEP1, RPS6KA4, PRR12, FBXL19, KIR3DX1, NDST1, ACOXL, SPCS1, SKIL, HYKK, VARS1, GNAI2, BMS1P16, GTF3C1, ZMIZ2, ZNF716, TMEM236, HNRNPL, ICA1L, BTBD2, WIPF3, CNOT12, UBA1

Transcription factor: THAP5 (THAP domain containing 5)
